Disease: parastremmatic dwarfism
Species: Drosophila melanogaster
Database: Alliance of Genome Resources disease annotations
Description: An osteochondrodysplasia characterized by severe dwarfism, kyphoscoliosis, stiffness of large joints and bowing and twisting of lower limbs that has material basis in heterozygous mutation in the TRPV4 gene on chromosome 12q24.11.
Identifier: DOID:0111539
Synonyms: parastremmatic dysplasia
Parent terms: is a autosomal dominant disease; is a scoliosis; is a intellectual disability; is a osteochondrodysplasia; is a kyphosis; is a Dwarfism
Evidence codes: IEA electronic annotation

Associated genes (2):
- nan (nanchung): implicated via orthology, IEA based on TRPV4 (Hsa)
- iav (inactive): implicated via orthology, IEA based on TRPV4 (Hsa)
